GO term: negative regulation of myeloid dendritic cell activation
Species: Macaca mulatta
Database: Gene Ontology annotations
Description: Any process that stops, prevents, or reduces the frequency, rate or extent of myeloid dendritic cell activation.
Identifier: GO:0030886
Synonyms: down regulation of myeloid dendritic cell activation; down-regulation of myeloid dendritic cell activation; downregulation of myeloid dendritic cell activation
Parent terms: is a negative regulation of leukocyte activation; is a regulation of myeloid dendritic cell activation
Regulates: negatively regulates myeloid dendritic cell activation
Aspect: biological process
Evidence codes: IEA electronic annotation

Genes annotated directly (1):
- HAVCR2 (hepatitis A virus cellular receptor 2): involved in, IEA
